Organism: Homo sapiens
Source: miEAA, miRTarBase mature

microRNAs (6):
- hsa-let-7a-5p
- hsa-miR-25-3p
- hsa-miR-335-5p
- hsa-miR-877-3p
- hsa-miR-877-5p
- hsa-miR-92a-3p

microRNA set: SYNPR
